meiotic joint molecule formation
Homo sapiens, Gene Ontology annotations

The conversion of the paired broken DNA and homologous duplex DNA into a four-stranded branched intermediate, known as a joint molecule, formed during meiotic recombination. These joint molecules contain Holliday junctions on either side of heteroduplex DNA.

Identifier: GO:0000709
Parent terms: is a meiotic cell cycle process; part of reciprocal meiotic recombination
Aspect: biological process
Evidence codes: IBA biological aspect of ancestor

Genes annotated directly (1):
- PSMC3IP (PSMC3 interacting protein): involved in, IBA
